Structure: ventral mesogastrium
Species: Mus musculus
Database: Alliance of Genome Resources curated wild-type expression
Identifier: EMAPA:17026
Parent terms: part of stomach mesentery
Child terms with annotated genes: lesser omentum (5); falciform ligament (1)
Aspect: anatomical structure

Genes expressed here (3):
- Adamts9 (ADAM metallopeptidase with thrombospondin type 1 motif 9): (TS23, RNA in situ) PMID:15939373
- Nkx3-2 (NK3 homeobox 2): (TS17, RNA in situ) PMID:9256352; (TS20, RNA in situ) PMID:9256352
- Barx1 (BarH-like homeobox 1): (TS19, RNA in situ) PMID:7669690

Further genes annotated to more specific terms (6):
Igll1 Isl1 Hspg2 Cd34 Aebp1 Rag1
